Relations of Homo sapiens TRAPPC13 in MSigDB transcription factor motif sets, through Pathway Commons

TRAPPC13 has its expression controlled by AHR; GFI1; IRF1; LMO2; MYOD1; TCF3.